TPGS2 (Homo sapiens): relations recorded in curated interaction databases

TPGS2 interacts with ACTB (IntAct/BioGRID) [PMID 28514442]; ACTBL2 (IntAct/BioGRID) [PMID 28514442]; CALR (IntAct) [PMID 32814053]; CSTPP1 (IntAct/BioGRID) [PMID 26186194, 28514442, 33961781]; DLST (IntAct) [PMID 32814053]; EWSR1 (IntAct/BioGRID/HPRD) [PMID 16189514]; FTL (BioGRID) [PMID 33961781]; GRAPL (BioGRID) [PMID 33961781]; LRRC49 (IntAct/BioGRID) [PMID 28514442, 33961781]; LTN1 (BioGRID) [PMID 29540532]; MOV10 (BioGRID) [PMID 22658674]; NEK7 (IntAct) [PMID 32814053]; NICN1 (IntAct/BioGRID) [PMID 28514442, 33961781]; NXF1 (BioGRID) [PMID 22658674]; OTP (IntAct/BioGRID) [PMID 32296183]; PPP4R1L (BioGRID) [PMID 33961781]; RAP1B (BioGRID) [PMID 33961781]; TPGS1 (BioGRID) [PMID 33961781]; TTLL1 (IntAct/BioGRID) [PMID 26186194, 28514442, 33961781]; UBR4 (IntAct/BioGRID) [PMID 28514442]; ZDHHC17 (IntAct/BioGRID) [PMID 24705354]; ZMYM6 (IntAct/BioGRID) [PMID 28514442].
TPGS2 is in a complex with LRRC49 (IntAct) [PMID 14681455, 17499049, 34782749, 35357568]; NICN1 (IntAct) [PMID 14681455, 17499049, 34782749, 35357568]; TPGS1 (IntAct) [PMID 14681455, 17499049, 34782749, 35357568]; TTLL1 (IntAct) [PMID 14681455, 17499049, 34782749, 35357568].